# ZNF629 (zinc finger protein 629)

Organism: Homo sapiens
Source: ChEA3 tissue library, lung
Content: genes co-expressed with the factor in samples of this tissue

Co-expressed genes (300):
SIX5, TRAM1L1, SETD1A, FOXF1, FBXL19, DIP2C, ZNF205, SOCS7, LTB4R2, CRTC1, FAM86EP, PCF11, RP11-198M15.1, ZFTA, TMEM51, NEURL4, SLC35D1, CKAP4, HNRNPA3P5, PPP1R9B, ZKSCAN2, TEX261, NISCH, MLEC, RP11-691N7.6,
POLDIP2, PMPCA, RCN1, MAZ, TBC1D16, TCEA2, FITM2, ALX3, IRS1, EI24, FAM168A, RFNG, TEAD1, POFUT1, FOXK2, MEGF8, IHO1, TRIOBP, TBC1D14, TM9SF1, RETREG2, AKT1S1, ZMYM4, NSUN3, AADAT,
GAPDHS, ELOVL5, INPPL1, BEND3P3, PDPK2P, RGP1, AC005176.2, EHMT2, PARG, AP2A1, SELENON, NME4, ZSWIM9, ZNF768, CD151, CENPB, HDLBP, UBFD1, NSMCE1, RBM15B, RNF40, ZFP41, ATXN7L3, LZTS2, PIP4K2B,
CDK3, ZC3H7B, HAND2, ARHGAP35, DLG5, ABL1, NOMO3, NLGN2, QPCTL, FGFR1, VN1R1, LRP11, PRR12, GALNT2, ZNF512, PCBP2, ZSWIM8, SMO, LA16C-60H5.7, SCAF1, SEPTIN8, CTC-281F24.5, USP22, CCZ1, MAPK8IP1,
ALDH16A1, LLGL1, MTSS2, ZNF512B, SPTLC2, RP11-250H24.2, SMIM10L2B, CYFIP1, RP11-551L14.8, PDXDC1, AC243587.1, HMGN2P5, SNX18P26, ZBTB12, ZSCAN20, AGAP1, SPINDOC, ABCG5, FAM91A1, PDPK1, RP11-27I1.4, GTF2I, BLTP2, KDM4A, RNF2P1,
CRAMP1, ADCY6, DNASE1L2, CUL7, SALL2, ETNK2, IPO9, MTA1, PLCB3, KLC2, AC010642.2, CCL27, SCRN1, SCRIB, RBFOX2, LARP6, P4HB, SERPINH1, PDPR, PIGG, AC023908.1, TCF3, CHD4, AP3D1, REPIN1,
AC213203.1, TRIM44, FZD2, SH3BP4, GOLGA8H, TEAD2, WIZ, RP11-182J1.14, TAOK1, BAG6, ARHGEF25, TRIM56, AC093724.2, ZBTB45P2, HEATR3, SAPCD1, AGAP10P, AC240274.1, AC009120.3, CCNQ, CDRT15, SOX12, TNPO2, TAOK2, NT5DC2,
ADGRA3, RP11-157G21.2, PCBP2P1, TMEM132A, EXOC7, CSPG4P5, ADAM21, LARP1, SLC39A7, DFFBP1, SLC4A2, NFE2L1, GCN1, CIC, TUBA1B, MARVELD1, MC1R, CDC42BPB, FAM168B, CICP16, RP11-690I21.3, RP11-723O4.3, NACC1, PPP1R14D, RP11-346J10.2,
YWHAG, GNA11, ZNF155, FGD1, RP11-392E22.5, RP11-309L24.4, UBE4B, ENHO, RP11-266K4.1, ZBTB45P1, NDUFA7, RABL6, LSM14B, BAHCC1, UNC119B, PIK3R2, GANAB, OR5BA1P, NOMO1, RP11-404P21.9, CCDC150P1, OCRL, RP11-141C7.2, TTYH3, FAM151A,
CDRT15P1, DCTN5, SPDYE10, ARHGAP17, PCNX3, LAMB1, OPLAH, MAU2, HOXA7, KDM5C, MTA2, GTF3C1, RP11-508N22.9, HNRNPL, PFN1P6, AQP2, TRIM26BP, MTOR, TTC36, GTF2F1, FADS2, PFN2, KRT18P60, PELP1, ULK4P3,
CIZ1, PRRC2A, KRT8P46, GIPC1, DLG4, FAM86FP, RP11-192N10.2, SPDYE9, TSSK5P, OR2C3, MEX3D, OR7E101P, CPSF1P1, CARM1, RP11-1281K21.2, XX-FW81066F1.2, TCAF1, POMT1, SMARCD1, PPIEL, KIF7, RP11-248C1.3, DRICH1, DBNDD1, NUMA1,
RP3-511B24.5, AC018804.6, CORO6, GPAA1P1, EEF2, FKBP9, RPL30P14, STRIP1, EIF4G1, SMARCA1, AL450992.6, RP13-210D15.4, PABPC5, HMGN2P28, CLTC, RP11-576N17.3, RP11-84A14.6, REP15, AC027682.1, HNRNPUL2-BSCL2, BCRP1, GPR79P, CTB-50L17.10, DEFB109B, RP11-1280N14.3
